Right 6mm weak meridian 5098 raw
Homo sapiens, Enrichr library UK Biobank GWAS v1

Set type: genes mapped to variants associated with a trait
Resource: https://www.ukbiobank.ac.uk/tag/gwas/

Genes (152):
COL5A1, MINAR2, FNDC3B, LTBP3, RREB1, THSD4, AKAP13, THBS4, BMP4, HERC1, GALNT6, NUCB2, PPP2R3A, FRMD4A, TMEM119, LINC02898, KLHL22, ADAMTSL3, STC2, CWC27, ADAMTS7, WNT10A, HMGA2, GHSR, NOG,
SLC1A7, NR3C2, MXRA7, MFRP, FLI1, STIL, VWCE, COL4A3, WIF1, PNPT1, TCF7L1, MLPH, RFPL4B, IGF2, ADAMTS18, ERG, RP1L1, TLL1, PARD3, ARHGAP32, INTU, SERPINA1, BMP7, SLC44A4, POU2AF2,
EXOC3L2, ALX4, MAP3K1, ADAMTS16, L3MBTL3, BICC1, KDM4B, USP24, SEMA3E, COL8A1, TTC28, ADAMTS20, ADAMTS2, PEX2, PRSS56, C22orf23, SEPTIN9, STON2, MASP2, SERPINE3, CNTROB, RUNX2, UBE2V2, PBX1, FILIP1,
PCBP3, FSTL1, CCND2, PENK, PTBP1, ZSWIM2, SLC30A10, KAZALD1, ODF2L, HLA-C, BCL7A, TMEM43, IFT54, LMX1B, USP2, PDGFRA, ATP11B, STXBP6, GLIS3, HDAC11, PCSK5, HMCN1, IMMP1L, ARID5B, RSPO2,
MXI1, RBP3, FGF9, FBN2, MPDZ, SOX2, PRL, ZBTB46, STAG1, ADAMTS3, SMG6, PKIA, TENT5A, GLIS1, RXRA, LATS1, ANGPTL7, KIF6, IGF2BP3, NT5DC1, USP1, RNLS, IGFBP5, GLI3, NYAP2,
TNP1, EDEM2, BABAM2, ADAMTS9, RSPO1, MANBA, PKD1L1, FRAT2, OFCC1, CRYAA, FBLN2, GDF2, WNT7B, SORL1, STOX2, ROR1, COL6A2, INTS11, ZNF488, DCN, ASAP1, NHSL1, BBS9, LCORL, INS-IGF2,
PI15, ADAMTS19
